Diamond-Blackfan anemia 12
Drosophila melanogaster, Alliance of Genome Resources disease annotations

A Diamond-Blackfan anemia that has material basis in heterozygous mutation in the RPL15 gene on chromosome 3p24.2.

Identifier: DOID:0111882
Synonyms: DBA12; RPL15-RELATED CONDITION; RPL15-related Diamond-Blackfan anemia
Parent terms: is a autosomal dominant disease; is a Diamond-Blackfan anemia
Evidence codes: IEA electronic annotation

Associated genes (1):
- RpL15 (Ribosomal protein L15): implicated via orthology, IEA based on RPL15 (Hsa)
